Disease: Peripheral arterial occlusive disease
Species: Homo sapiens
Database: DisGeNET, all sources
UMLS: C1306889
Class: Disease or Syndrome

Score below 0.1, mostly text-mined (35):
FAS, ACE, ICAM1, IL6, SERPINE1, POSTN, AGER, AGT, ALB, APOE, CFB, CCR5, CRP, CYBA, F2, HMGB1, HP, HSPA4, MIF, MMP3, MTHFR, TNFRSF11B, PCYT1A, PDC, PLG,
TTR, VEGFA, VWF, PLA2G7, PCLAF, MMRN1, PADI4, DHX40, OR10A4, CERNA3
